Organism: Aspergillus nidulans FGSC A4
Source: Gene Ontology annotations
Aspect: biological process
Evidence codes: IEA electronic annotation

Genes annotated directly (1):
- ANIA_00556 (MRX complex nuclease subunit): involved in, IEA

GO term: meiotic DNA double-strand break formation involved in reciprocal meiotic recombination
The cell cycle process in which double-strand breaks are generated at defined hotspots throughout the genome during meiosis I resulting in meiotic recombination. Meiotic recombination is the cell cycle process in which double strand breaks are formed and repaired through a double Holliday junction intermediate.
Identifier: GO:0010780
Parent terms: is a meiotic DNA double-strand break formation; part of reciprocal meiotic recombination
